# Shock

Organism: Homo sapiens
Source: DisGeNET, all sources
Class: Pathologic Function

Score 0.3 or more (1):
AVP

Score 0.1 to 0.3 (5):
- TNF (tumor necrosis factor)
- MAPK1 (mitogen-activated protein kinase 1)
- MAPK3 (mitogen-activated protein kinase 3)
- XDH (xanthine dehydrogenase)
- TRDN (triadin)

Score below 0.1, mostly text-mined (19):
FOXL2, KLF6, EWSR1, FCGR2A, FUS, HSF1, IL1B, IL1RN, IL6, ITGAM, MMP2, NOS2, CCL2, TAP1, TLR2, TLR4, VCAM1, TAF15, NCOA6

UMLS: C0036974
